Organism: Homo sapiens
Source: miEAA, miRWalk GO mature

microRNAs (125):
hsa-let-7a-5p, hsa-let-7b-5p, hsa-let-7c-5p, hsa-let-7d-5p, hsa-let-7e-5p, hsa-let-7f-5p, hsa-miR-1-3p, hsa-miR-100-5p, hsa-miR-103a-3p, hsa-miR-106a-5p, hsa-miR-107, hsa-miR-10a-5p, hsa-miR-10b-5p, hsa-miR-122-5p, hsa-miR-1226-3p, hsa-miR-124-3p, hsa-miR-125b-5p, hsa-miR-126-3p, hsa-miR-1260b, hsa-miR-128-3p, hsa-miR-130b-3p, hsa-miR-130b-5p, hsa-miR-132-3p, hsa-miR-133b, hsa-miR-136-5p,
hsa-miR-140-5p, hsa-miR-143-3p, hsa-miR-145-5p, hsa-miR-148a-3p, hsa-miR-149-5p, hsa-miR-150-5p, hsa-miR-153-3p, hsa-miR-155-5p, hsa-miR-15a-5p, hsa-miR-15b-5p, hsa-miR-16-5p, hsa-miR-17-5p, hsa-miR-181a-5p, hsa-miR-181b-5p, hsa-miR-181c-5p, hsa-miR-181d-5p, hsa-miR-182-5p, hsa-miR-183-5p, hsa-miR-186-5p, hsa-miR-18a-5p, hsa-miR-191-5p, hsa-miR-192-5p, hsa-miR-193b-3p, hsa-miR-193b-5p, hsa-miR-194-5p,
hsa-miR-195-5p, hsa-miR-196a-5p, hsa-miR-196b-5p, hsa-miR-197-3p, hsa-miR-19a-3p, hsa-miR-19b-1-5p, hsa-miR-200b-3p, hsa-miR-200c-3p, hsa-miR-203a-3p, hsa-miR-204-5p, hsa-miR-206, hsa-miR-20a-5p, hsa-miR-20b-5p, hsa-miR-21-5p, hsa-miR-212-3p, hsa-miR-215-5p, hsa-miR-218-5p, hsa-miR-22-3p, hsa-miR-221-3p, hsa-miR-222-3p, hsa-miR-23b-3p, hsa-miR-24-2-5p, hsa-miR-24-3p, hsa-miR-25-3p, hsa-miR-26a-5p,
hsa-miR-26b-5p, hsa-miR-27a-3p, hsa-miR-27b-3p, hsa-miR-296-3p, hsa-miR-296-5p, hsa-miR-29a-3p, hsa-miR-29b-3p, hsa-miR-29c-3p, hsa-miR-30a-3p, hsa-miR-30a-5p, hsa-miR-30c-5p, hsa-miR-32-5p, hsa-miR-3200-3p, hsa-miR-320a-3p, hsa-miR-320b, hsa-miR-324-5p, hsa-miR-326, hsa-miR-331-3p, hsa-miR-335-5p, hsa-miR-346, hsa-miR-34a-5p, hsa-miR-34b-3p, hsa-miR-34b-5p, hsa-miR-34c-5p, hsa-miR-365a-3p,
hsa-miR-374a-5p, hsa-miR-375-3p, hsa-miR-378a-5p, hsa-miR-423-3p, hsa-miR-425-5p, hsa-miR-429, hsa-miR-449a, hsa-miR-449b-5p, hsa-miR-451a, hsa-miR-483-5p, hsa-miR-484, hsa-miR-503-5p, hsa-miR-505-3p, hsa-miR-615-3p, hsa-miR-630, hsa-miR-657, hsa-miR-7-5p, hsa-miR-744-5p, hsa-miR-877-3p, hsa-miR-9-5p, hsa-miR-92a-3p, hsa-miR-93-5p, hsa-miR-96-5p, hsa-miR-98-5p, hsa-miR-99b-3p

microRNA set: GO0009887 organ morphogenesis
